Organism: Homo sapiens
Source: Harmonizome dataset GO Cellular Component Annotations 2023
Set type: cellular component
Association: gene-cellular component associations from curated gene annotations
Measurement: association by literature curation

Genes (285):
COL25A1, BMP15, HSP90B1, AMELX, UGGT1, SHH, NOTUM, FAM20C, ADAM10, TSPAN5, COL5A2, PNPLA2, COL8A1, PDGFC, COL7A1, F9, TRDN, LIPC, CALU, TXNDC12, APOA4, HYOU1, MTTP, POGLUT1, IL12B,
HSPA5, ARSF, COL18A1, THBS1, MSLN, CHRDL1, COL6A1, DAG1, CANX, SERPIND1, AFP, P4HA3, MYDGF, CFP, SERPINC1, NUCB1, PDGFB, ADAMTSL1, SLC27A2, COL26A1, COLGALT1, IGFBP5, SUMF1, WNT6, ARSJ,
COL8A2, ERP44, ERO1A, APOA1, PDGFD, PDIA6, MEPE, GOLM1, WNT5B, CALR, ALB, IGFBP3, MXRA8, TXNDC16, PPIB, TSPAN14, APP, ARSH, VWA1, CKAP4, CASQ1, TNC, COL20A1, SUMF2, ADAMTS7,
H6PD, SPON1, STS, LGALS1, COL6A2, RNASET2, HRC, WNT7B, EBI3, ADAM17, MANF, DNAJC3, F10, COL11A1, COL9A1, CHGB, KTN1, COL9A2, ANO8, SPP1, COL13A1, ARSD, COL16A1, C4A, FSTL3,
ARSA, WNT5A, VCPIP1, ERLEC1, SERPINA1, ERP29, SERPINA10, ERO1B, AMBN, COL4A1, PTGS2, ERAP2, GCG, CTSC, FGG, PDGFA, SDC2, LAMB2, GAS6, ARSL, P3H1, VCAN, MGAT4A, COL6A3, CNPY3,
UGGT2, P3H2, COL27A1, CDH2, PRKCSH, F5, GPX8, ESD, ITIH2, LTBP1, IL12A, MINPP1, GANAB, COL1A1, IGFBP4, FMO1, BACE1, TOR4A, ARSI, COL4A6, TOR1A, COL12A1, EVA1A, TXNDC5, CP,
IGFBP1, COL5A1, MIA3, RDH5, PENK, COL1A2, COL28A1, TGOLN2, COL22A1, SELENOM, ENAM, MEN1, MATN3, COL4A3, AMTN, APOB, F7, TOR2A, WFS1, ADAMTS13, COL4A2, ARSG, TSPAN15, IGFBP7, TSPAN33,
COL14A1, PLAUR, ARSK, COL17A1, OS9, F3, CSF1, CASQ2, COL24A1, MELTF, MBTPS1, FGF23, ARSB, B2M, BPIFB2, MAPK1, MFGE8, FGA, PDIA5, COL23A1, SELENOF, DNAJC10, APOA2, FKBP14, CALR3,
JMJD8, P4HA1, AHSG, PDIA3, QSOX1, F8, ADAMTSL4, TMEM132A, CST3, WNT1, SPARCL1, PRSS23, APOA5, P4HB, DMP1, WNT3, TSPO, LRPAP1, SERPING1, COL4A4, COL9A3, FOXRED2, GPX7, GIP, ADAMTS5,
POGLUT2, ACE2, COL10A1, EOGT, BDNF, APOL1, WNT4, COL15A1, COL5A3, SPP2, APLP2, SHISA5, COL21A1, FN1, CTSZ, BMP4, C3, COL19A1, P4HA2, WNT3A, LAMC1, GHRL, MZB1, DNAJB11, F2,
COLGALT2, INS, BGLAP, FSTL1, PROC, WNT7A, IL23A, IL6, PCSK9, VGF, TOR1B, STC2, COL3A1, COL2A1, PROZ, ERAP1, FBN1, TIMP1, CRTAP, CLN6, RCAN1, COL4A5, APOE, CCNA2, CES1,
TOR3A, FUCA2, SGCG, COL11A2, CYP2W1, MAPK3, SERPINH1, GPC3, LAMB1, KNG1

Set: endoplasmic reticulum lumen
The volume enclosed by the membranes of the endoplasmic reticulum. (Gene Ontology, GO_0005788)
Link: http://amigo.geneontology.org/amigo/term/GO:0005788
